microRNA set: Dopaminergic synapse
Species: Homo sapiens
Database: miEAA, KEGG mature

microRNAs (1447):
hsa-let-7a-2-3p, hsa-let-7a-3p, hsa-let-7a-5p, hsa-let-7b-3p, hsa-let-7b-5p, hsa-let-7c-3p, hsa-let-7c-5p, hsa-let-7d-5p, hsa-let-7e-5p, hsa-let-7f-1-3p, hsa-let-7f-2-3p, hsa-let-7f-5p, hsa-let-7g-3p, hsa-let-7g-5p, hsa-let-7i-5p, hsa-miR-1-3p, hsa-miR-100-3p, hsa-miR-100-5p, hsa-miR-101-3p, hsa-miR-101-5p, hsa-miR-103a-3p, hsa-miR-105-5p, hsa-miR-106a-3p, hsa-miR-106a-5p, hsa-miR-106b-5p,
hsa-miR-107, hsa-miR-10a-5p, hsa-miR-10b-5p, hsa-miR-1178-3p, hsa-miR-1179, hsa-miR-1182, hsa-miR-1183, hsa-miR-1184, hsa-miR-1185-1-3p, hsa-miR-1185-2-3p, hsa-miR-1185-5p, hsa-miR-1193, hsa-miR-1199-5p, hsa-miR-1205, hsa-miR-1207-3p, hsa-miR-1207-5p, hsa-miR-1208, hsa-miR-122-3p, hsa-miR-122-5p, hsa-miR-1224-3p, hsa-miR-1224-5p, hsa-miR-1226-3p, hsa-miR-1226-5p, hsa-miR-1227-3p, hsa-miR-1228-3p,
hsa-miR-122b-3p, hsa-miR-1231, hsa-miR-1234-3p, hsa-miR-1237-3p, hsa-miR-1237-5p, hsa-miR-1238-3p, hsa-miR-124-3p, hsa-miR-124-5p, hsa-miR-1245b-5p, hsa-miR-1246, hsa-miR-1247-3p, hsa-miR-1248, hsa-miR-1249-5p, hsa-miR-1250-3p, hsa-miR-1251-3p, hsa-miR-1252-3p, hsa-miR-1252-5p, hsa-miR-1253, hsa-miR-125a-3p, hsa-miR-125a-5p, hsa-miR-125b-2-3p, hsa-miR-125b-5p, hsa-miR-126-3p, hsa-miR-126-5p, hsa-miR-1260a,
hsa-miR-1260b, hsa-miR-1261, hsa-miR-1262, hsa-miR-1265, hsa-miR-1266-5p, hsa-miR-1267, hsa-miR-1268a, hsa-miR-1268b, hsa-miR-1273h-3p, hsa-miR-1273h-5p, hsa-miR-1275, hsa-miR-1276, hsa-miR-1277-5p, hsa-miR-1279, hsa-miR-128-3p, hsa-miR-1283, hsa-miR-1287-5p, hsa-miR-1288-5p, hsa-miR-129-1-3p, hsa-miR-129-5p, hsa-miR-1290, hsa-miR-1292-3p, hsa-miR-1293, hsa-miR-1295b-5p, hsa-miR-1296-3p,
hsa-miR-1296-5p, hsa-miR-1297, hsa-miR-1299, hsa-miR-1301-3p, hsa-miR-1302, hsa-miR-1304-3p, hsa-miR-1304-5p, hsa-miR-1305, hsa-miR-1307-3p, hsa-miR-130a-3p, hsa-miR-130a-5p, hsa-miR-130b-3p, hsa-miR-130b-5p, hsa-miR-132-3p, hsa-miR-1321, hsa-miR-1324, hsa-miR-133a-3p, hsa-miR-133b, hsa-miR-134-3p, hsa-miR-1343-5p, hsa-miR-135b-5p, hsa-miR-136-5p, hsa-miR-137-3p, hsa-miR-138-5p, hsa-miR-139-3p,
hsa-miR-139-5p, hsa-miR-140-3p, hsa-miR-141-3p, hsa-miR-141-5p, hsa-miR-142-3p, hsa-miR-142-5p, hsa-miR-143-3p, hsa-miR-143-5p, hsa-miR-144-3p, hsa-miR-145-5p, hsa-miR-1468-3p, hsa-miR-146a-5p, hsa-miR-146b-5p, hsa-miR-1470, hsa-miR-147a, hsa-miR-148a-3p, hsa-miR-148a-5p, hsa-miR-148b-3p, hsa-miR-149-3p, hsa-miR-149-5p, hsa-miR-150-5p, hsa-miR-151a-3p, hsa-miR-151a-5p, hsa-miR-151b, hsa-miR-152-3p,
hsa-miR-153-5p, hsa-miR-1537-5p, hsa-miR-154-5p, hsa-miR-155-3p, hsa-miR-155-5p, hsa-miR-15a-5p, hsa-miR-15b-3p, hsa-miR-15b-5p, hsa-miR-16-1-3p, hsa-miR-16-5p, hsa-miR-17-3p, hsa-miR-17-5p, hsa-miR-181a-2-3p, hsa-miR-181a-5p, hsa-miR-181b-5p, hsa-miR-181c-5p, hsa-miR-181d-5p, hsa-miR-182-5p, hsa-miR-1825, hsa-miR-1827, hsa-miR-183-5p, hsa-miR-184, hsa-miR-185-3p, hsa-miR-185-5p, hsa-miR-186-3p,
hsa-miR-186-5p, hsa-miR-187-3p, hsa-miR-187-5p, hsa-miR-188-3p, hsa-miR-188-5p, hsa-miR-18a-3p, hsa-miR-18a-5p, hsa-miR-18b-5p, hsa-miR-1908-3p, hsa-miR-1908-5p, hsa-miR-1909-3p, hsa-miR-190a-3p, hsa-miR-190a-5p, hsa-miR-190b-5p, hsa-miR-1910-3p, hsa-miR-1910-5p, hsa-miR-1911-5p, hsa-miR-1912-3p, hsa-miR-1913, hsa-miR-1914-3p, hsa-miR-1914-5p, hsa-miR-1915-5p, hsa-miR-192-3p, hsa-miR-192-5p, hsa-miR-193a-3p,
hsa-miR-193b-3p, hsa-miR-194-3p, hsa-miR-195-5p, hsa-miR-196a-5p, hsa-miR-196b-5p, hsa-miR-197-3p, hsa-miR-1972, hsa-miR-1976, hsa-miR-199a-3p, hsa-miR-199a-5p, hsa-miR-199b-3p, hsa-miR-19a-3p, hsa-miR-19a-5p, hsa-miR-19b-1-5p, hsa-miR-19b-2-5p, hsa-miR-19b-3p, hsa-miR-200a-3p, hsa-miR-200b-3p, hsa-miR-203a-3p, hsa-miR-203a-5p, hsa-miR-204-3p, hsa-miR-204-5p, hsa-miR-205-5p, hsa-miR-2053, hsa-miR-2054,
hsa-miR-206, hsa-miR-208a-3p, hsa-miR-208a-5p, hsa-miR-208b-3p, hsa-miR-208b-5p, hsa-miR-20a-5p, hsa-miR-20b-5p, hsa-miR-21-3p, hsa-miR-21-5p, hsa-miR-210-3p, hsa-miR-211-3p, hsa-miR-211-5p, hsa-miR-2110, hsa-miR-2113, hsa-miR-2114-5p, hsa-miR-2115-3p, hsa-miR-2115-5p, hsa-miR-2116-3p, hsa-miR-2117, hsa-miR-212-3p, hsa-miR-212-5p, hsa-miR-214-3p, hsa-miR-214-5p, hsa-miR-215-3p, hsa-miR-215-5p,
hsa-miR-216a-3p, hsa-miR-216a-5p, hsa-miR-216b-3p, hsa-miR-216b-5p, hsa-miR-218-2-3p, hsa-miR-218-5p, hsa-miR-219a-5p, hsa-miR-219b-5p, hsa-miR-22-3p, hsa-miR-221-3p, hsa-miR-221-5p, hsa-miR-222-3p, hsa-miR-222-5p, hsa-miR-223-5p, hsa-miR-224-3p, hsa-miR-224-5p, hsa-miR-2276-3p, hsa-miR-2276-5p, hsa-miR-2277-3p, hsa-miR-2278, hsa-miR-2355-5p, hsa-miR-2392, hsa-miR-23a-3p, hsa-miR-23b-3p, hsa-miR-23c,
hsa-miR-24-3p, hsa-miR-2467-3p, hsa-miR-25-3p, hsa-miR-25-5p, hsa-miR-2682-3p, hsa-miR-26a-1-3p, hsa-miR-26a-5p, hsa-miR-26b-5p, hsa-miR-27a-3p, hsa-miR-27a-5p, hsa-miR-27b-3p, hsa-miR-2861, hsa-miR-2909, hsa-miR-296-5p, hsa-miR-297, hsa-miR-29a-3p, hsa-miR-29a-5p, hsa-miR-29b-1-5p, hsa-miR-29b-2-5p, hsa-miR-29b-3p, hsa-miR-29c-3p, hsa-miR-29c-5p, hsa-miR-300, hsa-miR-301a-3p, hsa-miR-301b-3p,
hsa-miR-302a-3p, hsa-miR-302a-5p, hsa-miR-302b-3p, hsa-miR-302b-5p, hsa-miR-302c-3p, hsa-miR-302c-5p, hsa-miR-302d-3p, hsa-miR-302d-5p, hsa-miR-302e, hsa-miR-3064-3p, hsa-miR-3065-3p, hsa-miR-3065-5p, hsa-miR-30a-3p, hsa-miR-30a-5p, hsa-miR-30b-3p, hsa-miR-30b-5p, hsa-miR-30c-1-3p, hsa-miR-30c-2-3p, hsa-miR-30c-5p, hsa-miR-30d-3p, hsa-miR-30d-5p, hsa-miR-30e-3p, hsa-miR-30e-5p, hsa-miR-31-3p, hsa-miR-31-5p,
hsa-miR-3116, hsa-miR-3117-3p, hsa-miR-3120-3p, hsa-miR-3121-3p, hsa-miR-3122, hsa-miR-3123, hsa-miR-3125, hsa-miR-3126-5p, hsa-miR-3127-3p, hsa-miR-3127-5p, hsa-miR-3129-3p, hsa-miR-3129-5p, hsa-miR-3130-3p, hsa-miR-3130-5p, hsa-miR-3133, hsa-miR-3134, hsa-miR-3135b, hsa-miR-3136-5p, hsa-miR-3137, hsa-miR-3138, hsa-miR-3140-3p, hsa-miR-3142, hsa-miR-3145-5p, hsa-miR-3147, hsa-miR-3148,
hsa-miR-3149, hsa-miR-3150a-3p, hsa-miR-3150b-3p, hsa-miR-3152-3p, hsa-miR-3152-5p, hsa-miR-3153, hsa-miR-3154, hsa-miR-3156-3p, hsa-miR-3157-5p, hsa-miR-3158-5p, hsa-miR-3160-5p, hsa-miR-3162-5p, hsa-miR-3163, hsa-miR-3164, hsa-miR-3165, hsa-miR-3167, hsa-miR-3169, hsa-miR-3170, hsa-miR-3175, hsa-miR-3179, hsa-miR-3180, hsa-miR-3180-3p, hsa-miR-3180-5p, hsa-miR-3183, hsa-miR-3184-3p,
hsa-miR-3184-5p, hsa-miR-3185, hsa-miR-3186-3p, hsa-miR-3189-5p, hsa-miR-3190-3p, hsa-miR-3190-5p, hsa-miR-3191-5p, hsa-miR-3196, hsa-miR-32-3p, hsa-miR-32-5p, hsa-miR-3202, hsa-miR-320a-3p, hsa-miR-320b, hsa-miR-320c, hsa-miR-320d, hsa-miR-323a-3p, hsa-miR-323b-3p, hsa-miR-324-3p, hsa-miR-324-5p, hsa-miR-326, hsa-miR-328-5p, hsa-miR-329-3p, hsa-miR-329-5p, hsa-miR-330-5p, hsa-miR-331-3p,
hsa-miR-335-3p, hsa-miR-335-5p, hsa-miR-338-3p, hsa-miR-33a-3p, hsa-miR-33a-5p, hsa-miR-33b-3p, hsa-miR-33b-5p, hsa-miR-340-3p, hsa-miR-340-5p, hsa-miR-342-3p, hsa-miR-342-5p, hsa-miR-345-3p, hsa-miR-346, hsa-miR-34a-5p, hsa-miR-34b-3p, hsa-miR-34b-5p, hsa-miR-34c-5p, hsa-miR-3529-3p, hsa-miR-3605-5p, hsa-miR-3606-3p, hsa-miR-3609, hsa-miR-361-3p, hsa-miR-361-5p, hsa-miR-3611, hsa-miR-3612,
hsa-miR-3613-3p, hsa-miR-3614-3p, hsa-miR-3614-5p, hsa-miR-3616-3p, hsa-miR-3617-5p, hsa-miR-3619-5p, hsa-miR-362-3p, hsa-miR-3622a-3p, hsa-miR-3622a-5p, hsa-miR-3622b-3p, hsa-miR-3622b-5p, hsa-miR-363-3p, hsa-miR-363-5p, hsa-miR-3646, hsa-miR-3650, hsa-miR-3652, hsa-miR-3658, hsa-miR-3659, hsa-miR-365a-3p, hsa-miR-365b-3p, hsa-miR-3660, hsa-miR-3662, hsa-miR-3664-3p, hsa-miR-3664-5p, hsa-miR-3665,
hsa-miR-3666, hsa-miR-3667-3p, hsa-miR-367-3p, hsa-miR-367-5p, hsa-miR-3671, hsa-miR-3672, hsa-miR-3674, hsa-miR-3675-3p, hsa-miR-3675-5p, hsa-miR-3678-3p, hsa-miR-3678-5p, hsa-miR-3679-5p, hsa-miR-3680-3p, hsa-miR-3681-3p, hsa-miR-3685, hsa-miR-3686, hsa-miR-3689a-3p, hsa-miR-3689b-3p, hsa-miR-3689c, hsa-miR-3689d, hsa-miR-369-3p, hsa-miR-3690, hsa-miR-3691-3p, hsa-miR-3691-5p, hsa-miR-3692-3p,
hsa-miR-370-3p, hsa-miR-371a-3p, hsa-miR-371b-3p, hsa-miR-371b-5p, hsa-miR-372-3p, hsa-miR-373-3p, hsa-miR-373-5p, hsa-miR-374a-3p, hsa-miR-374a-5p, hsa-miR-374b-3p, hsa-miR-374b-5p, hsa-miR-374c-3p, hsa-miR-374c-5p, hsa-miR-375-3p, hsa-miR-376a-3p, hsa-miR-376a-5p, hsa-miR-376b-3p, hsa-miR-377-3p, hsa-miR-377-5p, hsa-miR-378a-3p, hsa-miR-378b, hsa-miR-378c, hsa-miR-378d, hsa-miR-378e, hsa-miR-378f,
hsa-miR-378h, hsa-miR-378i, hsa-miR-379-3p, hsa-miR-380-3p, hsa-miR-381-3p, hsa-miR-382-3p, hsa-miR-382-5p, hsa-miR-383-3p, hsa-miR-384, hsa-miR-3907, hsa-miR-3910, hsa-miR-3911, hsa-miR-3913-3p, hsa-miR-3913-5p, hsa-miR-3914, hsa-miR-3915, hsa-miR-3916, hsa-miR-3918, hsa-miR-3919, hsa-miR-3920, hsa-miR-3922-5p, hsa-miR-3924, hsa-miR-3925-5p, hsa-miR-3926, hsa-miR-3927-3p,
hsa-miR-3928-3p, hsa-miR-3929, hsa-miR-3934-3p, hsa-miR-3934-5p, hsa-miR-3937, hsa-miR-3938, hsa-miR-3941, hsa-miR-3942-3p, hsa-miR-3945, hsa-miR-3960, hsa-miR-3973, hsa-miR-3974, hsa-miR-3976, hsa-miR-3977, hsa-miR-3978, hsa-miR-409-3p, hsa-miR-409-5p, hsa-miR-410-3p, hsa-miR-411-3p, hsa-miR-411-5p, hsa-miR-412-3p, hsa-miR-421, hsa-miR-422a, hsa-miR-423-3p, hsa-miR-423-5p,
hsa-miR-424-5p, hsa-miR-425-3p, hsa-miR-425-5p, hsa-miR-4251, hsa-miR-4252, hsa-miR-4253, hsa-miR-4255, hsa-miR-4257, hsa-miR-4260, hsa-miR-4262, hsa-miR-4263, hsa-miR-4267, hsa-miR-4270, hsa-miR-4271, hsa-miR-4272, hsa-miR-4274, hsa-miR-4279, hsa-miR-4280, hsa-miR-4282, hsa-miR-4283, hsa-miR-4284, hsa-miR-4287, hsa-miR-4288, hsa-miR-4294, hsa-miR-4295,
hsa-miR-4297, hsa-miR-4298, hsa-miR-4300, hsa-miR-4301, hsa-miR-4303, hsa-miR-4304, hsa-miR-4305, hsa-miR-4306, hsa-miR-4307, hsa-miR-431-5p, hsa-miR-4310, hsa-miR-4311, hsa-miR-4319, hsa-miR-432-3p, hsa-miR-432-5p, hsa-miR-4325, hsa-miR-4328, hsa-miR-433-3p, hsa-miR-4423-3p, hsa-miR-4423-5p, hsa-miR-4425, hsa-miR-4426, hsa-miR-4428, hsa-miR-4430, hsa-miR-4432,
hsa-miR-4433a-3p, hsa-miR-4433a-5p, hsa-miR-4433b-5p, hsa-miR-4434, hsa-miR-4438, hsa-miR-4439, hsa-miR-4441, hsa-miR-4447, hsa-miR-4450, hsa-miR-4452, hsa-miR-4453, hsa-miR-4454, hsa-miR-4455, hsa-miR-4457, hsa-miR-4458, hsa-miR-4465, hsa-miR-4469, hsa-miR-4472, hsa-miR-4477b, hsa-miR-4478, hsa-miR-448, hsa-miR-4480, hsa-miR-4482-3p, hsa-miR-4482-5p, hsa-miR-4483,
hsa-miR-4485-5p, hsa-miR-4486, hsa-miR-4487, hsa-miR-4488, hsa-miR-4489, hsa-miR-4492, hsa-miR-4494, hsa-miR-4495, hsa-miR-4496, hsa-miR-4498, hsa-miR-449a, hsa-miR-4500, hsa-miR-4503, hsa-miR-4504, hsa-miR-4505, hsa-miR-4509, hsa-miR-450a-1-3p, hsa-miR-450a-2-3p, hsa-miR-450b-3p, hsa-miR-450b-5p, hsa-miR-4510, hsa-miR-4511, hsa-miR-4512, hsa-miR-4513, hsa-miR-4514,
hsa-miR-4516, hsa-miR-4517, hsa-miR-4518, hsa-miR-4519, hsa-miR-451a, hsa-miR-451b, hsa-miR-452-3p, hsa-miR-4520-3p, hsa-miR-4524a-3p, hsa-miR-4524a-5p, hsa-miR-4524b-3p, hsa-miR-4524b-5p, hsa-miR-4525, hsa-miR-4526, hsa-miR-4530, hsa-miR-4531, hsa-miR-4533, hsa-miR-4534, hsa-miR-4537, hsa-miR-4538, hsa-miR-4539, hsa-miR-454-3p, hsa-miR-4540, hsa-miR-455-3p, hsa-miR-4635,
hsa-miR-4638-3p, hsa-miR-4638-5p, hsa-miR-4639-5p, hsa-miR-4640-3p, hsa-miR-4640-5p, hsa-miR-4642, hsa-miR-4643, hsa-miR-4644, hsa-miR-4645-3p, hsa-miR-4646-3p, hsa-miR-4647, hsa-miR-4649-3p, hsa-miR-4649-5p, hsa-miR-4650-5p, hsa-miR-4651, hsa-miR-4656, hsa-miR-4659a-3p, hsa-miR-4659a-5p, hsa-miR-4659b-3p, hsa-miR-4659b-5p, hsa-miR-466, hsa-miR-4661-3p, hsa-miR-4662a-3p, hsa-miR-4662b, hsa-miR-4664-5p,
hsa-miR-4665-3p, hsa-miR-4665-5p, hsa-miR-4666a-3p, hsa-miR-4667-3p, hsa-miR-4668-3p, hsa-miR-4668-5p, hsa-miR-4670-3p, hsa-miR-4671-3p, hsa-miR-4672, hsa-miR-4678, hsa-miR-4680-5p, hsa-miR-4684-5p, hsa-miR-4685-3p, hsa-miR-4687-3p, hsa-miR-4688, hsa-miR-4689, hsa-miR-4690-3p, hsa-miR-4691-5p, hsa-miR-4692, hsa-miR-4693-3p, hsa-miR-4694-3p, hsa-miR-4695-5p, hsa-miR-4696, hsa-miR-4697-5p, hsa-miR-4698,
hsa-miR-4699-3p, hsa-miR-4699-5p, hsa-miR-4701-3p, hsa-miR-4704-5p, hsa-miR-4706, hsa-miR-4707-3p, hsa-miR-4708-5p, hsa-miR-4709-3p, hsa-miR-4710, hsa-miR-4711-3p, hsa-miR-4711-5p, hsa-miR-4712-3p, hsa-miR-4713-5p, hsa-miR-4715-3p, hsa-miR-4716-3p, hsa-miR-4717-5p, hsa-miR-4718, hsa-miR-4719, hsa-miR-4722-3p, hsa-miR-4722-5p, hsa-miR-4723-3p, hsa-miR-4723-5p, hsa-miR-4724-3p, hsa-miR-4724-5p, hsa-miR-4725-3p,
hsa-miR-4725-5p, hsa-miR-4726-5p, hsa-miR-4728-5p, hsa-miR-4729, hsa-miR-4731-3p, hsa-miR-4731-5p, hsa-miR-4732-3p, hsa-miR-4733-3p, hsa-miR-4734, hsa-miR-4735-3p, hsa-miR-4735-5p, hsa-miR-4736, hsa-miR-4738-5p, hsa-miR-4739, hsa-miR-4740-5p, hsa-miR-4742-3p, hsa-miR-4744, hsa-miR-4747-5p, hsa-miR-4749-5p, hsa-miR-4753-3p, hsa-miR-4753-5p, hsa-miR-4755-5p, hsa-miR-4756-3p, hsa-miR-4756-5p, hsa-miR-4757-3p,
hsa-miR-4758-3p, hsa-miR-4759, hsa-miR-4760-3p, hsa-miR-4760-5p, hsa-miR-4761-5p, hsa-miR-4762-3p, hsa-miR-4762-5p, hsa-miR-4763-3p, hsa-miR-4766-3p, hsa-miR-4766-5p, hsa-miR-4768-3p, hsa-miR-4768-5p, hsa-miR-4769-3p, hsa-miR-4770, hsa-miR-4772-3p, hsa-miR-4773, hsa-miR-4774-3p, hsa-miR-4775, hsa-miR-4776-3p, hsa-miR-4777-5p, hsa-miR-4778-3p, hsa-miR-4778-5p, hsa-miR-4779, hsa-miR-4780, hsa-miR-4781-3p,
hsa-miR-4782-5p, hsa-miR-4783-5p, hsa-miR-4784, hsa-miR-4786-3p, hsa-miR-4786-5p, hsa-miR-4789-3p, hsa-miR-4789-5p, hsa-miR-4793-3p, hsa-miR-4793-5p, hsa-miR-4794, hsa-miR-4795-3p, hsa-miR-4795-5p, hsa-miR-4796-3p, hsa-miR-4799-5p, hsa-miR-4801, hsa-miR-4802-3p, hsa-miR-4803, hsa-miR-483-3p, hsa-miR-484, hsa-miR-485-5p, hsa-miR-486-3p, hsa-miR-488-5p, hsa-miR-489-3p, hsa-miR-490-3p, hsa-miR-490-5p,
hsa-miR-491-5p, hsa-miR-493-3p, hsa-miR-493-5p, hsa-miR-494-3p, hsa-miR-495-3p, hsa-miR-495-5p, hsa-miR-496, hsa-miR-497-3p, hsa-miR-497-5p, hsa-miR-4999-5p, hsa-miR-499a-3p, hsa-miR-499a-5p, hsa-miR-499b-3p, hsa-miR-5000-5p, hsa-miR-5001-3p, hsa-miR-5001-5p, hsa-miR-5002-5p, hsa-miR-5004-3p, hsa-miR-5006-3p, hsa-miR-5007-3p, hsa-miR-500a-5p, hsa-miR-501-3p, hsa-miR-501-5p, hsa-miR-5010-3p, hsa-miR-5010-5p,
hsa-miR-5011-5p, hsa-miR-502-3p, hsa-miR-502-5p, hsa-miR-503-5p, hsa-miR-504-5p, hsa-miR-505-3p, hsa-miR-505-5p, hsa-miR-507, hsa-miR-508-5p, hsa-miR-5087, hsa-miR-5088-3p, hsa-miR-5089-3p, hsa-miR-5089-5p, hsa-miR-5093, hsa-miR-510-3p, hsa-miR-510-5p, hsa-miR-511-3p, hsa-miR-512-3p, hsa-miR-512-5p, hsa-miR-513a-3p, hsa-miR-513a-5p, hsa-miR-513b-5p, hsa-miR-513c-3p, hsa-miR-513c-5p, hsa-miR-514b-5p,
hsa-miR-515-3p, hsa-miR-515-5p, hsa-miR-516b-5p, hsa-miR-5186, hsa-miR-5187-5p, hsa-miR-5189-3p, hsa-miR-518a-5p, hsa-miR-518b, hsa-miR-518c-5p, hsa-miR-518d-5p, hsa-miR-518e-5p, hsa-miR-518f-5p, hsa-miR-5190, hsa-miR-5192, hsa-miR-5193, hsa-miR-5194, hsa-miR-5195-5p, hsa-miR-5196-3p, hsa-miR-5196-5p, hsa-miR-5197-3p, hsa-miR-519a-5p, hsa-miR-519b-5p, hsa-miR-519c-5p, hsa-miR-519d-3p, hsa-miR-519d-5p,
hsa-miR-519e-3p, hsa-miR-519e-5p, hsa-miR-520a-3p, hsa-miR-520a-5p, hsa-miR-520b-3p, hsa-miR-520c-3p, hsa-miR-520c-5p, hsa-miR-520d-3p, hsa-miR-520e-3p, hsa-miR-520f-3p, hsa-miR-520f-5p, hsa-miR-520g-3p, hsa-miR-520g-5p, hsa-miR-520h, hsa-miR-522-3p, hsa-miR-522-5p, hsa-miR-523-5p, hsa-miR-525-3p, hsa-miR-525-5p, hsa-miR-526a-5p, hsa-miR-526b-3p, hsa-miR-526b-5p, hsa-miR-527, hsa-miR-532-3p, hsa-miR-539-5p,
hsa-miR-541-3p, hsa-miR-542-3p, hsa-miR-542-5p, hsa-miR-543, hsa-miR-545-3p, hsa-miR-548a-3p, hsa-miR-548aa, hsa-miR-548ac, hsa-miR-548ae-3p, hsa-miR-548ag, hsa-miR-548ah-3p, hsa-miR-548ah-5p, hsa-miR-548ai, hsa-miR-548aj-3p, hsa-miR-548aj-5p, hsa-miR-548am-3p, hsa-miR-548an, hsa-miR-548ao-3p, hsa-miR-548ap-3p, hsa-miR-548aq-3p, hsa-miR-548ar-3p, hsa-miR-548as-3p, hsa-miR-548at-3p, hsa-miR-548av-3p, hsa-miR-548aw,
hsa-miR-548ay-3p, hsa-miR-548az-3p, hsa-miR-548az-5p, hsa-miR-548b-3p, hsa-miR-548ba, hsa-miR-548bb-3p, hsa-miR-548c-3p, hsa-miR-548d-3p, hsa-miR-548e-3p, hsa-miR-548e-5p, hsa-miR-548f-3p, hsa-miR-548f-5p, hsa-miR-548g-3p, hsa-miR-548g-5p, hsa-miR-548h-3p, hsa-miR-548j-3p, hsa-miR-548l, hsa-miR-548s, hsa-miR-548t-3p, hsa-miR-548t-5p, hsa-miR-548u, hsa-miR-548v, hsa-miR-548x-3p, hsa-miR-548x-5p, hsa-miR-548z,
hsa-miR-549a-3p, hsa-miR-550b-2-5p, hsa-miR-551b-5p, hsa-miR-552-5p, hsa-miR-553, hsa-miR-554, hsa-miR-555, hsa-miR-556-5p, hsa-miR-557, hsa-miR-5571-5p, hsa-miR-5572, hsa-miR-5579-3p, hsa-miR-5580-3p, hsa-miR-5581-3p, hsa-miR-5581-5p, hsa-miR-5582-3p, hsa-miR-5582-5p, hsa-miR-5583-3p, hsa-miR-5583-5p, hsa-miR-5584-5p, hsa-miR-5586-5p, hsa-miR-5587-3p, hsa-miR-5588-3p, hsa-miR-5589-3p, hsa-miR-5589-5p,
hsa-miR-5590-3p, hsa-miR-5590-5p, hsa-miR-5591-5p, hsa-miR-564, hsa-miR-567, hsa-miR-568, hsa-miR-5682, hsa-miR-5683, hsa-miR-5684, hsa-miR-5685, hsa-miR-569, hsa-miR-5690, hsa-miR-5692a, hsa-miR-5692b, hsa-miR-5692c, hsa-miR-5693, hsa-miR-5695, hsa-miR-5696, hsa-miR-5697, hsa-miR-5698, hsa-miR-5699-5p, hsa-miR-570-3p, hsa-miR-570-5p, hsa-miR-5700, hsa-miR-5703,
hsa-miR-5706, hsa-miR-5739, hsa-miR-574-5p, hsa-miR-576-3p, hsa-miR-576-5p, hsa-miR-578, hsa-miR-5787, hsa-miR-579-3p, hsa-miR-580-3p, hsa-miR-580-5p, hsa-miR-582-5p, hsa-miR-583, hsa-miR-584-5p, hsa-miR-585-3p, hsa-miR-585-5p, hsa-miR-586, hsa-miR-587, hsa-miR-589-3p, hsa-miR-590-3p, hsa-miR-590-5p, hsa-miR-592, hsa-miR-593-5p, hsa-miR-595, hsa-miR-597-5p, hsa-miR-598-3p,
hsa-miR-603, hsa-miR-605-3p, hsa-miR-605-5p, hsa-miR-607, hsa-miR-6072, hsa-miR-6073, hsa-miR-6074, hsa-miR-6077, hsa-miR-6079, hsa-miR-608, hsa-miR-6081, hsa-miR-6083, hsa-miR-6086, hsa-miR-6088, hsa-miR-6089, hsa-miR-6090, hsa-miR-610, hsa-miR-612, hsa-miR-6124, hsa-miR-6125, hsa-miR-6126, hsa-miR-6127, hsa-miR-6128, hsa-miR-6129, hsa-miR-613,
hsa-miR-6130, hsa-miR-6132, hsa-miR-6133, hsa-miR-6134, hsa-miR-615-3p, hsa-miR-616-5p, hsa-miR-6165, hsa-miR-619-3p, hsa-miR-619-5p, hsa-miR-623, hsa-miR-625-3p, hsa-miR-625-5p, hsa-miR-627-3p, hsa-miR-627-5p, hsa-miR-628-5p, hsa-miR-629-3p, hsa-miR-630, hsa-miR-632, hsa-miR-633, hsa-miR-634, hsa-miR-636, hsa-miR-637, hsa-miR-641, hsa-miR-642a-3p, hsa-miR-642a-5p,
hsa-miR-642b-3p, hsa-miR-642b-5p, hsa-miR-643, hsa-miR-644a, hsa-miR-645, hsa-miR-646, hsa-miR-647, hsa-miR-648, hsa-miR-6499-3p, hsa-miR-650, hsa-miR-6501-3p, hsa-miR-6501-5p, hsa-miR-6502-3p, hsa-miR-6503-3p, hsa-miR-6504-3p, hsa-miR-6505-3p, hsa-miR-6505-5p, hsa-miR-6506-5p, hsa-miR-6507-5p, hsa-miR-6508-3p, hsa-miR-6509-3p, hsa-miR-651-3p, hsa-miR-6510-5p, hsa-miR-6511a-5p, hsa-miR-6512-3p,
hsa-miR-6513-3p, hsa-miR-6513-5p, hsa-miR-6514-3p, hsa-miR-6515-3p, hsa-miR-6515-5p, hsa-miR-6516-3p, hsa-miR-6516-5p, hsa-miR-653-5p, hsa-miR-654-3p, hsa-miR-654-5p, hsa-miR-655-3p, hsa-miR-655-5p, hsa-miR-656-3p, hsa-miR-657, hsa-miR-660-3p, hsa-miR-661, hsa-miR-663a, hsa-miR-664a-3p, hsa-miR-664a-5p, hsa-miR-664b-3p, hsa-miR-665, hsa-miR-668-3p, hsa-miR-670-3p, hsa-miR-670-5p, hsa-miR-671-5p,
hsa-miR-6719-3p, hsa-miR-6720-5p, hsa-miR-6721-5p, hsa-miR-6722-3p, hsa-miR-6726-5p, hsa-miR-6727-3p, hsa-miR-6728-5p, hsa-miR-6729-3p, hsa-miR-6729-5p, hsa-miR-6731-5p, hsa-miR-6733-5p, hsa-miR-6734-3p, hsa-miR-6734-5p, hsa-miR-6735-3p, hsa-miR-6736-5p, hsa-miR-6737-5p, hsa-miR-6738-5p, hsa-miR-6739-5p, hsa-miR-6741-3p, hsa-miR-6743-5p, hsa-miR-6745, hsa-miR-6747-3p, hsa-miR-6747-5p, hsa-miR-6748-5p, hsa-miR-6749-3p,
hsa-miR-6750-5p, hsa-miR-6751-3p, hsa-miR-6752-3p, hsa-miR-6754-5p, hsa-miR-6755-5p, hsa-miR-6756-3p, hsa-miR-6756-5p, hsa-miR-6757-3p, hsa-miR-6758-5p, hsa-miR-6759-3p, hsa-miR-676-5p, hsa-miR-6760-3p, hsa-miR-6760-5p, hsa-miR-6763-5p, hsa-miR-6764-3p, hsa-miR-6765-3p, hsa-miR-6765-5p, hsa-miR-6766-5p, hsa-miR-6768-3p, hsa-miR-6768-5p, hsa-miR-6769a-3p, hsa-miR-6769a-5p, hsa-miR-6769b-3p, hsa-miR-6769b-5p, hsa-miR-6770-5p,
hsa-miR-6771-3p, hsa-miR-6771-5p, hsa-miR-6772-5p, hsa-miR-6773-3p, hsa-miR-6777-5p, hsa-miR-6778-3p, hsa-miR-6778-5p, hsa-miR-6779-5p, hsa-miR-6780a-3p, hsa-miR-6780a-5p, hsa-miR-6780b-3p, hsa-miR-6780b-5p, hsa-miR-6781-3p, hsa-miR-6783-5p, hsa-miR-6785-5p, hsa-miR-6786-3p, hsa-miR-6787-3p, hsa-miR-6787-5p, hsa-miR-6788-5p, hsa-miR-6791-3p, hsa-miR-6791-5p, hsa-miR-6792-3p, hsa-miR-6792-5p, hsa-miR-6793-3p, hsa-miR-6794-3p,
hsa-miR-6794-5p, hsa-miR-6795-3p, hsa-miR-6795-5p, hsa-miR-6797-5p, hsa-miR-6798-5p, hsa-miR-6799-5p, hsa-miR-6800-3p, hsa-miR-6804-5p, hsa-miR-6805-5p, hsa-miR-6806-5p, hsa-miR-6807-5p, hsa-miR-6808-5p, hsa-miR-6809-3p, hsa-miR-6809-5p, hsa-miR-6810-5p, hsa-miR-6811-3p, hsa-miR-6812-5p, hsa-miR-6814-5p, hsa-miR-6816-3p, hsa-miR-6816-5p, hsa-miR-6817-3p, hsa-miR-6818-5p, hsa-miR-6819-3p, hsa-miR-6819-5p, hsa-miR-6820-3p,
hsa-miR-6821-5p, hsa-miR-6822-5p, hsa-miR-6824-3p, hsa-miR-6825-5p, hsa-miR-6826-5p, hsa-miR-6827-3p, hsa-miR-6828-3p, hsa-miR-6828-5p, hsa-miR-6829-3p, hsa-miR-6831-3p, hsa-miR-6831-5p, hsa-miR-6832-3p, hsa-miR-6832-5p, hsa-miR-6833-3p, hsa-miR-6833-5p, hsa-miR-6834-5p, hsa-miR-6835-3p, hsa-miR-6836-3p, hsa-miR-6836-5p, hsa-miR-6838-3p, hsa-miR-6838-5p, hsa-miR-6840-3p, hsa-miR-6841-3p, hsa-miR-6842-3p, hsa-miR-6844,
hsa-miR-6845-3p, hsa-miR-6846-5p, hsa-miR-6847-3p, hsa-miR-6847-5p, hsa-miR-6848-5p, hsa-miR-6849-3p, hsa-miR-6851-3p, hsa-miR-6851-5p, hsa-miR-6854-3p, hsa-miR-6854-5p, hsa-miR-6855-3p, hsa-miR-6855-5p, hsa-miR-6856-5p, hsa-miR-6857-5p, hsa-miR-6858-3p, hsa-miR-6858-5p, hsa-miR-6859-3p, hsa-miR-6859-5p, hsa-miR-6862-5p, hsa-miR-6864-3p, hsa-miR-6864-5p, hsa-miR-6866-3p, hsa-miR-6867-3p, hsa-miR-6867-5p, hsa-miR-6868-3p,
hsa-miR-6869-5p, hsa-miR-6870-3p, hsa-miR-6870-5p, hsa-miR-6871-3p, hsa-miR-6872-3p, hsa-miR-6873-3p, hsa-miR-6873-5p, hsa-miR-6875-3p, hsa-miR-6875-5p, hsa-miR-6877-3p, hsa-miR-6878-3p, hsa-miR-6880-5p, hsa-miR-6881-3p, hsa-miR-6882-5p, hsa-miR-6883-5p, hsa-miR-6884-5p, hsa-miR-6885-3p, hsa-miR-6885-5p, hsa-miR-6887-3p, hsa-miR-6887-5p, hsa-miR-6888-5p, hsa-miR-6889-5p, hsa-miR-6890-3p, hsa-miR-6891-3p, hsa-miR-6892-3p,
hsa-miR-6893-3p, hsa-miR-6893-5p, hsa-miR-6894-5p, hsa-miR-6895-5p, hsa-miR-7-5p, hsa-miR-708-3p, hsa-miR-708-5p, hsa-miR-7106-3p, hsa-miR-7106-5p, hsa-miR-7107-5p, hsa-miR-7109-5p, hsa-miR-7110-3p, hsa-miR-7111-5p, hsa-miR-7112-3p, hsa-miR-7113-3p, hsa-miR-7114-5p, hsa-miR-7151-3p, hsa-miR-7154-5p, hsa-miR-7155-5p, hsa-miR-7157-5p, hsa-miR-7158-3p, hsa-miR-7159-3p, hsa-miR-7160-3p, hsa-miR-7160-5p, hsa-miR-7161-5p,
hsa-miR-718, hsa-miR-744-3p, hsa-miR-744-5p, hsa-miR-7515, hsa-miR-758-5p, hsa-miR-759, hsa-miR-761, hsa-miR-762, hsa-miR-764, hsa-miR-765, hsa-miR-766-3p, hsa-miR-766-5p, hsa-miR-767-3p, hsa-miR-767-5p, hsa-miR-769-3p, hsa-miR-769-5p, hsa-miR-770-5p, hsa-miR-7702, hsa-miR-7703, hsa-miR-7705, hsa-miR-7845-5p, hsa-miR-7847-3p, hsa-miR-7850-5p, hsa-miR-7851-3p, hsa-miR-7852-3p,
hsa-miR-7853-5p, hsa-miR-7854-3p, hsa-miR-7856-5p, hsa-miR-7973, hsa-miR-7974, hsa-miR-7977, hsa-miR-8055, hsa-miR-8060, hsa-miR-8061, hsa-miR-8063, hsa-miR-8064, hsa-miR-8068, hsa-miR-8071, hsa-miR-8072, hsa-miR-8073, hsa-miR-8074, hsa-miR-8075, hsa-miR-8076, hsa-miR-8080, hsa-miR-8081, hsa-miR-8082, hsa-miR-8083, hsa-miR-8085, hsa-miR-8087, hsa-miR-8088,
hsa-miR-8485, hsa-miR-873-5p, hsa-miR-874-5p, hsa-miR-875-3p, hsa-miR-876-5p, hsa-miR-877-3p, hsa-miR-877-5p, hsa-miR-885-3p, hsa-miR-887-5p, hsa-miR-888-3p, hsa-miR-888-5p, hsa-miR-889-3p, hsa-miR-890, hsa-miR-891a-3p, hsa-miR-891a-5p, hsa-miR-891b, hsa-miR-892a, hsa-miR-892b, hsa-miR-892c-5p, hsa-miR-9-3p, hsa-miR-9-5p, hsa-miR-920, hsa-miR-922, hsa-miR-92a-1-5p, hsa-miR-92a-2-5p,
hsa-miR-92a-3p, hsa-miR-92b-3p, hsa-miR-92b-5p, hsa-miR-93-3p, hsa-miR-93-5p, hsa-miR-933, hsa-miR-935, hsa-miR-937-5p, hsa-miR-939-3p, hsa-miR-939-5p, hsa-miR-940, hsa-miR-941, hsa-miR-942-5p, hsa-miR-943, hsa-miR-9500, hsa-miR-96-3p, hsa-miR-96-5p, hsa-miR-98-3p, hsa-miR-98-5p, hsa-miR-99a-5p, hsa-miR-99b-3p, hsa-miR-99b-5p
